# negative regulation of cellular component organization

Organism: Sus scrofa
Source: Gene Ontology annotations
Aspect: biological process
Further genes annotated only to more specific terms: 373
Evidence codes: IEA electronic annotation

Any process that stops, prevents, or reduces the frequency, rate or extent of a process involved in the formation, arrangement of constituent parts, or disassembly of cell structures, including the plasma membrane and any external encapsulating structures such as the cell wall and cell envelope.

Genes annotated directly (2):
- HDAC6 (histone deacetylase 6): involved in, IEA
- PTEN (phosphatase and tensin homolog): involved in, IEA

Identifier: GO:0051129
Synonyms: down regulation of cell organization; down-regulation of cell organization; downregulation of cell organization
Parent terms: is a negative regulation of cellular process; is a regulation of cellular component organization
Regulates: negatively regulates cellular component organization
Child terms with annotated genes: negative regulation of organelle organization (212); negative regulation of very-low-density lipoprotein particle remodeling (3); negative regulation of protein-containing complex assembly (82); negative regulation of cell projection organization (71); negative regulation of syncytium formation by plasma membrane fusion (2); negative regulation of plasma lipoprotein oxidation (2); negative regulation of protein-containing complex disassembly (52); negative regulation of endocytosis (23); negative regulation of inclusion body assembly (4); negative regulation of cell-substrate junction organization (9); negative regulation of cell junction assembly (15); negative regulation of supramolecular fiber organization (90); negative regulation of extracellular matrix organization (11); negative regulation of adherens junction organization (2); negative regulation of membrane tubulation (1); negative regulation of fusion of virus membrane with host plasma membrane (1); negative regulation of t-circle formation (3); negative regulation of chromatin organization (12); negative regulation of synapse organization (6); negative regulation of barbed-end actin filament capping (2)
